Organism: Caenorhabditis elegans
Source: WormBase anatomy annotations

Genes expressed here (4):
- elt-6 (Transcription factor elt-6): WBPaper00004833
- ten-1 (EGF-like domain-containing protein;Teneurin-1;Tox-GHH domain-containing protein): WBPaper00025239
- hcp-3 (Histone H3-like centromeric protein hcp-3): uncertain, WBPaper00005281
- egl-18 (Putative transcription factor egl-18): WBPaper00004833

Structure: ABplpppapap
embryonic cell
Identifier: WBbt:0006197
Parent terms: is a embryonic cell
